Organism: Homo sapiens
Source: Harmonizome dataset PFOCR Pathway Figure Associations 2024
Set type: pathway
Association: protein-pathway associations extracted from figures in published literature
Measurement: association by literature curation

Genes (7):
GSK3B, HTT, IGF1, MTOR, PSEN1, TSC1, TSC2

Gene set: PMC3206090__F5
Convergent pathogenic pathways in Alzheimer's and Huntington disease: Shared targets for drug development (Pathway Figure Optical Character Recognition, )
Study: PMC3206090
Link: https://pfocr.wikipathways.org/figures/PMC3206090__F5.html
